7,12-DIMETHYL-BENZO[A]ANTHRACENE
Homo sapiens, DGIdb

Targets (11):
- AHR (aryl hydrocarbon receptor): DTC
- AR (androgen receptor): DTC
- ATAD5 (ATPase family AAA domain containing 5): DTC
- ESR1 (estrogen receptor 1): DTC
- GMNN (geminin DNA replication inhibitor): DTC
- HIF1A (hypoxia inducible factor 1 subunit alpha): DTC
- HSD17B10 (hydroxysteroid 17-beta dehydrogenase 10): DTC
- NFE2L2 (NFE2 like bZIP transcription factor 2): DTC
- RORC (RAR related orphan receptor C): DTC
- RXRA (retinoid X receptor alpha): DTC
- TP53 (tumor protein p53): DTC
